microRNA set: GATS
Species: Homo sapiens
Database: miEAA, miRTarBase mature

microRNAs (6):
hsa-miR-6729-3p, hsa-miR-4286, hsa-miR-6749-3p, hsa-miR-2116-3p, hsa-miR-3182, hsa-miR-335-5p
